negative regulation of blood coagulation
Gallus gallus, Gene Ontology annotations

Any process that stops, prevents, or reduces the frequency, rate or extent of blood coagulation.

Identifier: GO:0030195
Synonyms: down regulation of blood coagulation; down-regulation of blood coagulation; downregulation of blood coagulation
Parent terms: is a regulation of blood coagulation; is a negative regulation of coagulation; is a negative regulation of wound healing; is a negative regulation of hemostasis
Regulates: negatively regulates blood coagulation
Child terms with annotated genes: negative regulation of platelet activation (3); fibrinolysis (7); positive regulation of fibrinolysis (1)
Aspect: biological process
Evidence codes: IBA biological aspect of ancestor; IEA electronic annotation

Genes annotated directly (3):
- SERPINE2 (serpin family E member 2): involved in, IEA
- TFPI (tissue factor pathway inhibitor): involved in, IEA
- KNG1 (kininogen 1): involved in, IBA; IEA

Further genes annotated to more specific terms (11):
- FGA (fibrinogen alpha chain)
- FGG (fibrinogen gamma chain)
- CPB2 (carboxypeptidase B2)
- FGB (fibrinogen beta chain)
- FGL1B (fibrinogen like 1B)
- C1QTNF1 (C1q and TNF related 1)
- KLKB1 (kallikrein B1)
- CD9 (CD9 molecule)
- LOC428593 (plasminogen-like)
- SH2B3 (SH2B adaptor protein 3)
- PLG (plasminogen)
